GO term: maltose biosynthetic process
Species: Arabidopsis thaliana
Database: Gene Ontology annotations
Description: The chemical reactions and pathways resulting in the formation of the disaccharide maltose (4-O-alpha-D-glucopyranosyl-D-glucopyranose).
Identifier: GO:0000024
Synonyms: malt sugar biosynthesis; malt sugar biosynthetic process; maltose anabolism; maltose biosynthesis; maltose formation; maltose synthesis
Parent terms: is a maltose metabolic process; is a disaccharide biosynthetic process
Aspect: biological process
Evidence codes: IMP mutant phenotype

Genes annotated directly (1):
- CT-BMY (chloroplast beta-amylase): acts upstream of or within, IMP PMID:16297066
